Organism: Homo sapiens
Source: DSigDB
Evidence: ChEMBL activity

Targets (3):
- PPARA (peroxisome proliferator activated receptor alpha)
- PPARD (peroxisome proliferator activated receptor delta)
- PPARG (peroxisome proliferator activated receptor gamma)

Compound: prostaglandin D2
